# insulinoma cell

Organism: Mus musculus
Source: TISSUES (Jensen lab), knowledge channel; confidence from 1 to 5
Aspect: BrendaTissueOBO

A cell of a usually benign tumor of the insulin-secreting cells of the pancreas.

Genes annotated directly: confidence 4, UniProtKB-RC (8):
- P2ry1 (purinergic receptor P2Y, G-protein coupled 1)
- Pax4 (paired box 4)
- Pip5k1a (phosphatidylinositol-4-phosphate 5-kinase, type 1 alpha)
- Pip5k1b (phosphatidylinositol-4-phosphate 5-kinase, type 1 beta)
- Rims2 (regulating synaptic membrane exocytosis 2)
- Trpc1 (transient receptor potential cation channel, subfamily C, member 1)
- Trpc4ap (transient receptor potential cation channel, subfamily C, member 4 associated protein)
- Wfs1 (wolframin ER transmembrane glycoprotein)

Identifier: BTO:0000632
Parent terms: is a pancreatic cancer cell
